# oocyst

Organism: Homo sapiens
Source: Harmonizome dataset TISSUES Text-mining Tissue Protein Expression Evidence Scores
Set type: tissue
Association: protein-tissue associations from automated text-mining of biomedical literature
Measurement: association by text-mining

Zygote, specifically a sporozoan zygote undergoing sporogenous development. (BRENDA Tissue and Enzyme Source Ontology, BTO_0001773)

Genes (200):
EPGN, CD79A, CD4, HSPA4, TSPO, PFN4, RHBDL1, PFN2, PFN1, MPHOSPH8, CD99, TPI1, MIOX, GPI, CEMP1, UBE2D3, LEAP2, TNFSF15, TOX4, STAB2, CHRFAM7A, BAG5, MLF2, ALLC, PHC1,
LITAF, CNKSR2, DHFR, GGT1, ALPG, ALPL, ALPP, HSFX1, HSFX2, IGHV3-30, CANT1, LCK, RGMB, TUBA1A, NDUFAB1, SMC3, CATSPER1, SSX1, SENP3, GPS1, KRT83, CDK10, RNASE1, NEK4, EIF3M,
TMEM131, NAALAD2, ALB, NCBP3, ATP13A1, USP9X, SSRP1, RPA1, RNPEP, EDF1, FMNL1, GBP2, TP73, CKM, BAG1, PRAMEF9, RPA2, SENP6, MS4A3, CPVL, ADK, TEX101, HDAC11, CSN1S1, LARGE1,
IFITM2, GPX7, SERPINB1, UGP2, MMUT, SIX2, GCH1, LAP3, ANPEP, XYLT2, STRADA, LCT, RIN1, ZAN, ERC1, GGT2P, IL12B, IL4, OXR1, GYS2, IGLL1, LRP4, INTU, KLHL17, ANO1,
PID1, NNT, UBR1, RPL5, HMGA2, ST6GALNAC1, GANAB, GOT1, AZU1, MFF, SOD2, XYLT1, PER1, GYS1, CRY1, CLNK, NDUFA5, RP9, IL10, IMPDH2, IFNG, TPRG1L, B4GALT1, DHPS, CLEC3A,
WRNIP1, SIX6, CD8B, LEFTY2, GOT2, TMOD4, IL2, CTSL, MDH2, EMP2, CNOT2, CLEC2B, MDH1, CLEC10A, NBL1, SCAI, DYNC1I2, HES1, KDR, PARVA, MIF, MRC1, SNORA29, SIX5, GANC,
TUB, MGAM, BLOC1S6, BIN1, CYP1A2, PIGY, IGBP1, GLB1, ZNF77, ACSS2, METTL13, NDUFA1, GLUD1, RPL13A, ELL, HMGB2, PTPRC, MED28, GLIS2, PRF1, MAT2A, CLIP1, ACP3, PBK, CAT,
TNF, PKLR, P4HTM, HP, TRAC, ADAR, LSS, PGD, HPR, GP5, ENTPD5, GP6, GP2, DAXX, PRDX6, EEF1A1P6, IDE, DPT, RXRA, CP, ACO2, EEF1A1, P4HB, PTN, SLC1A3
